autosomal recessive spinocerebellar ataxia 10
Drosophila melanogaster, Alliance of Genome Resources disease annotations

An autosomal recessive cerebellar ataxia that is characterized by ataxia, dysarthria, nystagmus and marked cerebellar atrophy, has material basis in mutation in the ANO10 gene.

Identifier: DOID:0050999
Synonyms: SCAR10
Parent terms: is a autosomal recessive cerebellar ataxia
Evidence codes: IEA electronic annotation

Associated genes (1):
- Axs (Abnormal X segregation): implicated via orthology, IEA based on ANO10 (Hsa)
